TG(20:3(5Z,8Z,11Z)/20:3n6/22:5(4Z,7Z,10Z,13Z,16Z))
Homo sapiens, Harmonizome dataset HMDB Metabolites of Enzymes

Link: http://www.hmdb.ca/metabolites/HMDB51203
Set type: metabolite
Association: protein-metabolite associations by manual literature curation
Measurement: association by literature curation

Genes (34):
APOA1 APOA4 APOA5 APOB APOC3 APOE CD36 CEL CES1 CETP CPT1A CPT1B CPT2 DGAT1 DGAT2 LIPA LIPC LIPE LIPF LIPG LPL MGLL MOGAT1 MOGAT2 MOGAT3
MTTP P4HB PLB1 PNLIP PNLIPRP1 PNLIPRP2 PNPLA3 PNPLA4 SLC27A1
